Organism: Rattus norvegicus
Source: miEAA, miRWalk Pathways mature

microRNAs (1):
- rno-miR-23a-3p

microRNA set: WP104 Alanine and aspartate metabolism
